GO term: sphinganine-1-phosphate aldolase activity
Species: Drosophila melanogaster
Database: Gene Ontology annotations
Description: Catalysis of the reaction: sphinganine 1-phosphate = phosphoethanolamine + palmitaldehyde.
Identifier: GO:0008117
Parent terms: is a aldehyde-lyase activity
Aspect: molecular function
Evidence codes: IBA biological aspect of ancestor; IDA direct assay; IEA electronic annotation

Genes annotated directly (1):
- Sply (Sphingosine-1-phosphate lyase): enables, IDA PMID:12702658; IEA; IBA
